Organism: Bos taurus
Source: Gene Ontology annotations
Aspect: biological process
Evidence codes: IBA biological aspect of ancestor; IDA direct assay; IEA electronic annotation; ISS sequence or structural similarity

Genes annotated directly (7):
- ATG7 (autophagy related 7): involved in, IEA
- GH1 (growth hormone 1): involved in, IDA (happens during lactation) PMID:3549815; IBA
- INS (insulin): involved in, IDA (happens during lactation) PMID:3549815
- MTOR (mechanistic target of rapamycin kinase): involved in, IEA
- RPS6KB1 (ribosomal protein S6 kinase B1): involved in, IEA
- SCT (secretin): involved in, IEA; ISS
- UCP1 (uncoupling protein 1): involved in, IEA; ISS

Genes annotated directly: involved in, IBA (12):
- AFM (afamin)
- AFP (alpha fetoprotein)
- ALB (albumin)
- CSH2 (chorionic somatomammotropin hormone 2)
- GC (GC vitamin D binding protein)
- LOC100140503 (albumin superfamily member 1)
- PRL (prolactin)
- PRP1 (prolactin-related protein 1)
- PRP2 (prolactin-related protein 2)
- PRP3 (prolactin-related protein 3)
- PRP4 (prolactin-related protein 13)
- SZT2 (SZT2 subunit of KICSTOR complex)

Further genes annotated to more specific terms (181):
A0AAA9SBU1, A0AAA9TJD5, A0AAF6ZDH4, AGRP, APOE, APPL2, ASNS, ATF2, ATF4, ATG14, ATG5, AXIN1, BBS2, BBS4, BCKDHB, BECN1, BECN2, BGLAP, BHLHA15, BMPR2, CARTPT, CASTOR1, CCK, CDKN1A, CDKN2B,
CDKN2D, CDON, CHEK2, CHRNA3, CLEC16A, CNTN2, CREBBP, CYP24A1, CYP27B1, DDIT3, DELE1, DEPDC5, EIF2AK2, EIF2AK3, EIF2AK4, EIF2S1, EIF4G1, ELAPOR1, EP300, FKBP1B, FLCN, FOLR1, FOXK1, FOXO1, FOXO3,
GABARAP, GABARAPL1, GABARAPL2, GAS6, GAST, GBA1, GCGR, GDF15, GFRAL, GHRL, GIP, HCRT, HLCS, HNRNPA1, HSPA5, HTR4, IGF1, IMPACT, INHBB, ITFG2, JMY, KAT2B, KAT5, KICS2, KPTN,
KRT20, LAMTOR2, LAMTOR4, LARP1, LARS1, LDLR, LEP, LOC507930, LOC539009, LRRK2, MAP1LC3A, MAP1LC3B, MAPK3, MAT2A, MC4R, MCU, MIOS, MKKS, MLXIPL, MTMR3, NCOA1, NCOA3, NENF, NFE2L2, NFKBIZ,
NOD2, NPPC, NPRL2, NPRL3, NPY, NUAK2, NUPR2, OGT, OMA1, OR4M1, OXT, PAK1, PAK2, PAK3, PAK5, PCK1, PCK2, PDK2, PICK1, PLD1, PLIN2, PLIN3, PMAIP1, POMC, POSTN,
PPARD, PRKAG1, PRKAG2, PRKAG3, PRKD1, PSENEN, PTER, RIPOR1, RNF152, RNF167, RPTOR, RRAGA, RRAGB, RRAGC, RRAGD, RRP8, SAMTOR, SAR1A, SAR1B, SEC13, SEH1L, SESN2, SESN3, SIRT1, SIRT2,
SORL1, SPP1, SPX, SREBF1, SREBF2, STK11, STK24, STK26, SUV39H1, TBC1D5, TBC1D7, TFEB, TRIM32, TRPA1, TSC2, TTC5, TULP3, UCN2, UCN3, ULK3, VDR, WDR24, WDR45, WDR45B, WDR59,
WIPI2, WNK4, XBP1, YWHAZ, ZC3H12A, ZFP36

GO term: response to nutrient levels
Any process that results in a change in state or activity of a cell or an organism (in terms of movement, secretion, enzyme production, gene expression, etc.) as a result of a stimulus reflecting the presence, absence, or concentration of nutrients.
Identifier: GO:0031667
Parent terms: is a response to stimulus
Child terms with annotated genes: response to dietary excess (10); response to nutrient (26); cellular response to nutrient levels (129); response to food (8); regulation of appetite (22); response to starvation (118); response to caloric restriction (3); response to oxygen-glucose deprivation (1)
